Compound: Bemesetron
Species: Homo sapiens
Database: Probes & Drugs

Targets (8):
- HTR3D (5-hydroxytryptamine receptor 3D): biochemical pActivity 8.12
- HTR3B (5-hydroxytryptamine receptor 3B): biochemical pActivity 7.58
- GMNN (geminin DNA replication inhibitor): biochemical pActivity 4.8
- PMP22 (peripheral myelin protein 22): biochemical pActivity 4.22
- HTR3A (5-hydroxytryptamine receptor 3A): biochemical pActivity 7.58
- HTR3C (5-hydroxytryptamine receptor 3C): biochemical pActivity 8.12
- MTOR (mechanistic target of rapamycin kinase): cellular pActivity 4.88
- HTR3E (5-hydroxytryptamine receptor 3E): biochemical pActivity 8.12
